positive regulation of ribosome biogenesis
Macaca mulatta, Gene Ontology annotations

Any process that increases the rate, frequency or extent of ribosome biogenesis. Ribosome biogenesis is the cellular process that results in the biosynthesis of constituent macromolecules, assembly, and arrangement of constituent parts of ribosome subunits.

Identifier: GO:0090070
Parent terms: is a positive regulation of cellular component biogenesis; is a regulation of ribosome biogenesis
Regulates: positively regulates ribosome biogenesis
Aspect: biological process
Evidence codes: IEA electronic annotation

Genes annotated directly (1):
- USP16 (ubiquitin specific peptidase 16): involved in, IEA
